Epithelial cell, Thymus
Mus musculus, CellMarker 2.0

Cell Ontology: CL:0000066
Papers: Ageing compromises mouse thymus function and remodels epithelial cell differentiation. eLife 2020 (PMID 32840480) | In Pursuit of Adult Progenitors of Thymic Epithelial Cells. Frontiers in immunology 2021 (PMID 33717123) | Integration of single-cell transcriptomes and chromatin landscapes reveals regulatory programs driving pharyngeal organ development. Nature communications 2022 (PMID 35075189)
Tissue: Thymus
Condition: normal

Marker genes (8):
- Cldn3 (claudin 3): experiment (PMID 35075189)
- Cldn4 (claudin 4): experiment (PMID 35075189)
- Cxcl12 (C-X-C motif chemokine ligand 12): experiment (PMID 32840480)
- Enpep (glutamyl aminopeptidase): review (PMID 33717123)
- Grhl3 (grainyhead like transcription factor 3): experiment (PMID 35075189)
- Keratin 10: review (PMID 33717123)
- Prss16 (serine protease 16 (thymus)): experiment (PMID 32840480)
- UEA-1: review (PMID 33717123)
